# WT < HO p0.01 28.1.2016

Organism: Homo sapiens
Source: Enrichr library Enrichr Users Contributed Lists 2020
Set type: gene lists contributed by users
Resource: https://maayanlab.cloud/Enrichr

Genes (720):
ABCB4, ABCG8, ABHD11, ACADM, ACO2, ACP5, ACSL1, ACSL4, ACTA2, ACTB, ACTN4, ADK, ADORA1, AEN, AGPAT5, AGXT, AHNAK, AHSG, AIFM2, AIMP1, AKT1S1, ALDH1A1, ALDH1B1, ALDH3A2, ALDH7A1,
ALDOA, ALPL, ANAPC4, ANG, ANGPT2, ANXA13, ANXA2, ANXA2P2, ANXA4, ANXA5, ANXA6, ANXA7, AP1B1, AP1G1, AP2M1, APEX1, API5, APOA4, APOC1, APOC2, APOE, APRT, AQP8, ARF4, ARHGAP1,
ARHGAP18, ARHGDIA, ARL4A, ARPC3, ARPC4, ARPP19, ASAH1, ASRGL1, ATF3, ATF4, ATOX1, ATP6AP2, ATP6V0B, ATP6V0C, ATP6V1A, ATP6V1E1, ATP6V1F, ATP6V1G1, ATXN10, AVPI1, BANF1, BAX, BCL2L11, BDH1, BGN,
BLVRB, BOLA1, BOLA2, BOLA2B, BRIX1, BSG, BTC, BTF3, BZW1, BZW2, C1QB, CALD1, CALML4, CALU, CAPZB, CASP6, CBR1, CCDC86, CCND1, CCNDBP1, CCNG1, CCT3, CD36, CD44, CD52,
CD5L, CD63, CD74, CD9, CDC20, CDC42, CDC42EP5, CDCA3, CDH1, CDIPT, CDK1, CDKN1A, CENPA, CENPW, CFL1, CHCHD4, CHRAC1, CHURC1, CIAPIN1, CIMAP1B, CIRBP, CLDN1, CLDN4, CLEC1B, CLEC7A,
CLIC1, CLINT1, CLN3, CLN8, CLPX, CLU, CMC1, CMPK1, COL1A1, COL3A1, COMMD3, COMT, COPS5, COPS8, COQ7, COQ9, CORO1C, COX4I1, COX6A1, COX6C, COX7A2, COX7A2L, COX7A2P2, COX7C, CPS1,
CPT1A, CRIP1, CRIP2, CSRP2, CST3, CSTB, CTH, CTNNA1, CTSA, CTSB, CTSD, CTSL, CTSS, CTSV, CTSZ, CTTN, CXADR, CYB5R1, CYCS, CYTH4, DAP3, DBI, DCN, DCTN2, DDB1,
DDC, DDIT3, DDIT4L, DDX1, DDX21, DDX27, DDX46, DDX54, DEGS1, DEGS2, DLST, DPP7, DUSP11, DUSP3, DUSP6, DYNLL1, ECM1, EDC4, EEF1B2, EEF1D, EEFSEC, EGLN3, EHHADH, EIF2S2, EIF3C,
EIF3CL, EIF3D, EIF3I, EIF4A1, EIF4B, EIF4E2, EIF4EBP1, EIF6, ELOVL1, ENTPD2, ENTPD5, EPHX1, ERC2, ERH, ESD, ETHE1, F11R, FAM107B, FAM25A, FAM25C, FAM25G, FAU, FBXO6, FBXW9, FCER1G,
FCF1, FERMT3, FGF21, FSTL1, FTH1, FYRD1, GABARAP, GALK1, GAS2, GCC2, GDF15, GDI2, GHITM, GIMAP5, GJA4, GLA, GLRX3, GMFB, GNG5, GNG5B, GNL3, GOLGA7, GOSR2, GPNMB, GPX1,
GPX3, GPX4, GRN, GRPEL2, GSS, GSTA1, GSTA2, GSTA3, GSTA5, GSTM1, GSTM2, GSTM3, GSTM5, GSTT2, GSTT2B, GTF2A2, GTPBP4, HAUS8, HEXA, HINT1, HK2, HMCN2, HMGA1, HMGB2, HMOX1,
HNRNPA1, HNRNPA1L2, HNRNPA1L3, HNRNPF, HOOK2, HSD17B13, HSDL2, HSPA9, HSPE1, HTATIP2, ID1, ID2, IDH2, IDH3A, IFI27, IFI27L1, IFI27L2, IFI30, IFNGR1, IFT25, IGF2BP3, IL17RB, IL18BP, IL1RN, IMMT,
INSIG2, IPO4, IPO5, IQGAP1, ITGB2, ITIH2, JOSD2, JUNB, KCNE3, KDELR1, KIF5B, KLF6, KRT18, KRT8, KRTCAP2, KTN1, LAIR1, LAIR2, LASP1, LCN2, LECT2, LGALS1, LGALS3, LGALS3BP, LGMN,
LHPP, LIPA, LITAF, LMBRD1, LPCAT3, LPL, LRRFIP1, LSM5, LSM7, LTV1, LY6D, LY6E, LY86, M6PR, MAD2L1, MAD2L2, MAN2B1, MAOA, MAPK6, MARCO, MATR3, MDH2, METTL1, MFGE8, MFSD11,
MGP, MGST3, MIF, MMADHC, MMP12, MMP13, MMP7, MOCOS, MORF4L2, MPDU1, MPEG1, MPP1, MRAP, MRPL17, MRPL23, MRPL52, MRPS16, MRPS18B, MRPS23, MTHFD1, MUC1, MUSTN1, MVP, MYBBP1A, MYL12A,
MYL12B, MYL6, NAA11, NACA, NAE1, NAP1L4, NCAPH, NDUFA11, NDUFC1, NDUFS1, NDUFV2, NECAP2, NEDD4, NEDD8, NET1, NFKBIB, NHP2, NIP7, NME1-NME2, NME2, NME2P1, NMT1, NMT2, NOP58, NPC2,
NPM1, NPTN, NQO1, NR2C2AP, NRAS, NUCLEOLIN, NUP54, NUPR1, OAT, OGDH, OLFML3, OPLAH, ORM1, ORM2, OSGIN1, OTUB1, P2RX4, PA2G4, PAK1, PALMD, PAM16, PCK2, PDE4DIP, PDK4, PDLIM7,
PEPD, PEX11A, PFDN1, PFDN5, PFN1, PGAM1, PGAM4, PGAP2, PGD, PGK1, PGM3, PHAX, PIK3AP1, PIP4K2C, PIR, PITRM1, PLD3, PLIN2, PLIN3, PLK2, PLRG1, PLSCR1, PMM1, PMP22, POFUT2,
POLD3, POLE3, POLR1D, POLR2E, POR, PPIA, PPIC, PRCP, PRDX3, PRDX6, PRELID2, PRMT2, PROM1, PRPF19, PRPS2, PRRC1, PSAP, PSAT1, PSENEN, PSMB5, PSMD4, PSMD8, PTBP1, PTGR1, PTMA,
PUM1, PUSL1, PVR, QPRT, RABAC1, RABGGTB, RAN, RASSF1, RBBP4, RBCK1, RBM3, RBP1, RBX1, REEP5, RFC3, RGS1, RGS2, RGS5, RHEB, RHOC, RIT1, RNASEH2B, RNF186, RNH1, RNPS1,
RORC, RPF2, RPL10A, RPL11, RPL12, RPL13, RPL13A, RPL14, RPL15, RPL17, RPL18, RPL19, RPL21, RPL22, RPL22L1, RPL23, RPL23A, RPL24, RPL26, RPL26L1, RPL27, RPL28, RPL29, RPL30, RPL32,
RPL34, RPL36, RPL36A, RPL37, RPL37A, RPL37AP8, RPL38, RPL39, RPL4, RPL5, RPL7A, RPL8, RPL9, RPLP0, RPLP0P6, RPLP2, RPS10, RPS11, RPS12, RPS13, RPS14, RPS15, RPS15A, RPS16, RPS17,
RPS19, RPS20, RPS21, RPS24, RPS25, RPS26, RPS26P11, RPS27, RPS27A, RPS27L, RPS28, RPS29, RPS3, RPS3A, RPS5, RPS6, RPS7, RPSA, RPSA2, RSL24D1, RTKN, S100A10, S100A11, S100A6, SAMM50,
SAT1, SBDS, SBNO1, SDCBP, SEC61B, SEC61G, SESN2, SF3B5, SFTPD, SGK1, SGK2, SGPL1, SH3BGRL3, SIN3B, SIVA1, SLC16A5, SLC17A4, SLC19A1, SLC20A1, SLC25A15, SLC25A30, SLC2A1, SLC38A4, SLC3A2, SLC48A1,
SLC67A1, SLC6A13, SLPI, SMOX, SMS, SNRPB, SNRPD2, SNRPE, SNRPG, SNRPGP15, SNTB1, SNX10, SNX4, SPARC, SPC24, SPCS1, SPINT2, SPP1, SPRR1A, SPRYD4, SQSTM1, SRGN, SRSF5, STMN1, STOM,
STX8, SUB1, SUGT1, SUMO2, SUPT4H1, TAF1D, TAF9, TAGLN, TAGLN2, TAX1BP3, TBC1D15, TBCA, TBCB, TCEA1, TCEAL8, TGFBI, TGIF1, TGM2, THRAP3, TIMM10, TIMM17A, TIMM44, TM4SF1, TM4SF4, TMBIM1,
TMED5, TMEM106A, TMEM140, TMEM147, TMEM176B, TMEM37, TMEM43, TMEM63B, TMEM86A, TMEM87B, TMPRSS2, TMSB10, TMSB4X, TNFRSF12A, TNFRSF1B, TOMM5, TOMM6, TPM1, TPP1, TREM2, TRIB3, TRMT1, TRMT112, TRMT61A, TSG101,
TSPAN4, TSPAN7, TSPAN8, TUBA8, TUBB2A, TUBB6, TXNDC17, TXNIP, TXNL4A, TYMS, TYROBP, UBA52, UBAP1, UBB, UBE2D3, UBR7, UCP2, UGT1A10, UGT1A7, UGT1A8, UGT1A9, UQCR11, UQCRB, UQCRC2, VCAM1,
VCP, VDAC2, VIM, VPS35, VPS72, VSIG4, WBP2, WDFY1, WDR1, WDR43, WDR73, WFDC2, WFDC3, YWHAZ, ZBTB24, ZFAND2A, ZFPL1, ZFYVE19, ZRSR2, ZRSR2P1
